Disease: Monoblastic leukemia
Species: Homo sapiens
Database: DisGeNET, all sources
UMLS: C1321422
Class: Neoplastic Process

Score below 0.1, mostly text-mined (14):
- F3 (coagulation factor III, tissue factor)
- THBD (thrombomodulin)
- PTK2B (protein tyrosine kinase 2 beta)
- MTOR (mechanistic target of rapamycin kinase)
- FUT4 (fucosyltransferase 4)
- GABPA (GA binding protein transcription factor subunit alpha)
- IRF1 (interferon regulatory factor 1)
- KIT (KIT proto-oncogene, receptor tyrosine kinase)
- NFE2L2 (NFE2 like bZIP transcription factor 2)
- PLSCR1 (phospholipid scramblase 1)
- SCN4A (sodium voltage-gated channel alpha subunit 4)
- TNFRSF1A (TNF receptor superfamily member 1A)
- LILRB4 (leukocyte immunoglobulin like receptor B4)
- RNA28SN5 (RNA, 28S ribosomal N5)
